tlp-1 (Zinc finger protein tlp-1)
Caenorhabditis elegans, TFLink, small- and large-scale evidence

Targets (46):
aat-4 ugt-64 nhr-8 hpo-13 faah-3 srz-56 cpr-3 asp-6 fbxa-3 acs-14 asp-12 ckc-1 cpz-1 pie-1 lys-8 clec-62 gst-22 nas-19 ets-5 fbxc-29 srw-86 clec-63 clc-1 fbxc-19 ipla-7
nhr-247 madf-6 cdr-7 act-3 act-1 prk-2 pcp-3 clec-78 clec-50 atic-1 psa-3 srr-4 lbp-7 mig-1 ent-4 pfas-1 srz-62 dod-21 twk-33 pcp-2 fbxa-209
